# PD242420

Organism: Homo sapiens
Source: Probes & Drugs

Targets (16):
- GABRQ (gamma-aminobutyric acid type A receptor subunit theta): biochemical pActivity 4.27
- GABRG1 (gamma-aminobutyric acid type A receptor subunit gamma1): biochemical pActivity 4.27
- GABRD (gamma-aminobutyric acid type A receptor subunit delta): biochemical pActivity 4.27
- GABRB1 (gamma-aminobutyric acid type A receptor subunit beta1): biochemical pActivity 4.27
- GABRA3 (gamma-aminobutyric acid type A receptor subunit alpha3): biochemical pActivity 4.27
- GABRB3 (gamma-aminobutyric acid type A receptor subunit beta3): biochemical pActivity 4.27
- GABRB2 (gamma-aminobutyric acid type A receptor subunit beta2): biochemical pActivity 4.27
- GABRA2 (gamma-aminobutyric acid type A receptor subunit alpha2): biochemical pActivity 4.27
- GABRA1 (gamma-aminobutyric acid type A receptor subunit alpha1): biochemical pActivity 4.27
- GABRE (gamma-aminobutyric acid type A receptor subunit epsilon): biochemical pActivity 4.27
- GABRG3 (gamma-aminobutyric acid type A receptor subunit gamma3): biochemical pActivity 4.27
- GABRA5 (gamma-aminobutyric acid type A receptor subunit alpha5): biochemical pActivity 4.27
- GABRP (gamma-aminobutyric acid type A receptor subunit pi): biochemical pActivity 4.27
- GABRG2 (gamma-aminobutyric acid type A receptor subunit gamma2): biochemical pActivity 4.27
- GABRA6 (gamma-aminobutyric acid type A receptor subunit alpha6): biochemical pActivity 4.27
- GABRA4 (gamma-aminobutyric acid type A receptor subunit alpha4): biochemical pActivity 4.27
